# replication-born double-strand break repair via sister chromatid exchange

Organism: Caenorhabditis elegans
Source: Gene Ontology annotations
Aspect: biological process
Evidence codes: IBA biological aspect of ancestor

The repair of a replication-born double-strand DNA break in which the DNA molecule is repaired using the homologous sequence of the sister chromatid which serves as a template to repair the breaks.

Genes annotated directly (3):
- coh-1 (Rad21/Rec8-like protein C-terminal eukaryotic domain-containing protein;Rad21_Rec8 domain-containing protein): involved in, IBA
- scc-1 (Sister chromatid cohesion protein 1): involved in, IBA
- scc-2 (Nipped-B-like protein scc-2): involved in, IBA

Identifier: GO:1990414
Synonyms: replication-born DSB repair by SCE
Parent terms: is a double-strand break repair via homologous recombination
